GO term: beta-glucosidase activity
Species: Schizosaccharomyces pombe
Database: Gene Ontology annotations
Description: Catalysis of the hydrolysis of terminal, non-reducing beta-D-glucose residues with release of beta-D-glucose.
Identifier: GO:0008422
Synonyms: beta-D-glucosidase activity; beta-glucoside glucohydrolase activity
Parent terms: is a glucosidase activity
Child terms with annotated genes: glucan exo-1,3-beta-glucosidase activity (1); glucan endo-1,3-beta-D-glucosidase activity (5); glucan endo-1,6-beta-glucosidase activity (3)
Aspect: molecular function
Evidence codes: IBA biological aspect of ancestor; IEA electronic annotation; ISM sequence model

Genes annotated directly (4):
- adg3 (beta-glucosidase Adg3): enables, ISM
- psu1 (beta-glucosidase Psu1): enables, ISM
- psu2 (beta-glucosidase Psu2): enables, ISM
- SPOM_SPBC1683.04 (glycosyl hydrolase family 3): enables, IEA; IBA

Further genes annotated to more specific terms (7):
bgl2 eng1 eng2 exg1 exg2 exg3 SPOM_SPBP23A10.11C
